Organism: Mus musculus
Source: singleCellBase
Tissue: Synovium

Markers, PMID 31142839 (3):
- Acta2 (actin alpha 2, smooth muscle, aorta)
- Notch3 (notch 3)
- Rgs5 (regulator of G-protein signaling 5)

Cell type: Pericytes, Synovium
Papers: Distinct fibroblast subsets drive inflammation and damage in arthritis
